Gene list: PMC8656035-40001 2021 613 MOESM2 ESM.docx-64-TTK TTK
Species: Homo sapiens
Database: Enrichr library Rummagene kinases
Study: PMC8656035
Set type: gene sets mined from supplementary tables of open-access papers
Resource: https://rummagene.com/

Genes (49):
ADGRG6, AHI1, AKAP12, ARFGEF3, BACH2, BCLAF1, CALHM5, CASP8AP2, CCDC170, CDC40, CDK19, CEP162, CLDN20, COQ3, DSE, EYA4, FAM184A, FBXO5, FHL5, GJA1, HEBP2, HIVEP2, IL22RA2, L3MBTL3, LAMA2,
LAMA4, MCM9, MDN1, MRPL18, NOX3, ORC3, PNISR, PRSS35, REV3L, SIM1, SLC2A12, SLC35A1, SMPD2, SNAP91, STX11, TBPL1, TRAF3IP2, TRDN, TSPYL4, TUBE1, USP45, WASF1, ZBTB24, ZNF292
